# ZNF671 (zinc finger protein 671)

Organism: Homo sapiens
Source: ChEA3 tissue library, ovary
Content: genes co-expressed with the factor in samples of this tissue

Co-expressed genes (300):
ADAT1, LIPF, KCNA1, NPM1P38, SFTPA2, RP11-561N12.8, OR4A45P, GLULP4, RP11-537I16.2, EEF1GP6, KCTD9P2, MTND6P18, RP11-831F12.3, PNKDP1, AF196972.4, PRELID1P2, IGLV3-32, RP3-467N11.2, RP11-452D2.1, RP11-54I5.1, JKAMPP1, PTPN2P1, RP11-667K14.8, CLEC4D, POM121L10P,
INTS6P1, AL772307.1, RP11-123J14.4, RP11-420J11.1, RP3-323K23.3, RPL21P44, DPY19L1P2, YBX2P1, AC018804.6, RP5-875O13.7, CTB-75G16.1, OR10V3P, AC002543.2, AC090453.1, RP11-468E2.6, ZDHHC8BP, RP11-347C18.4, CTB-162E12.1, RPS10P16, LRRC43, ZNF135, EIF4BP9, RP11-713C19.2, ACSM6, RAB40A,
RP11-486G15.1, RP11-248J23.7, GS1-164F24.1, RPL7P12, OPN1LW, RPL15P3, RP11-267M23.6, OR10J6P, PPIAP7, OPN1MW2, YPEL5P2, SIGLEC18P, PKDREJ, MYL3, RP9, RP4-591B8.2, MPIG6B, KRT8P49, CTC-287O8.1, BTBD3, RBPJL, RP11-616K22.1, MAGEA8, GPR79P, THAP12P7,
GJA9, AC092610.12, KRT18P29, OTOR, RPL36AP21, RP1-241P17.4, DDX59, TCP10L2, JAK2, DNM1P34, CD209, IL17A, PMS2P11, CMAHP, HMBOX1, USP17L8, ASS1P2, RP11-153M7.1, EIF4EP3, DNAJC28, KCNJ15, TAS2R6P, RP11-346M5.1, ALG1L15P, FDCSP,
OR9Q2, CCT6A2P, RP4-559A3.7, GAL3ST2, DDX10, RP11-1094M14.7, PRSS46P, ACTG1P10, TPM3P6, FAUP1, RPL7AP8, OR7E2P, RP5-827A12.2, MIER2, ASPA, DECR1, ROBO2, ZIM3, CLXN, PPP1R14BP2, SERBP1P1, RP11-112J1.1, RP11-597A11.4, UNGP1, BEND4,
HEATR4, RP11-193H5.7, ZNF969P, RP11-241J12.3, RP3-370M22.8, DSG4, TMEM131L, FBXO36, DNAJC19P9, GCOM1, RP11-613C6.4, BMP2KL, OR14A16, RP11-204C16.4, RP1-128M12.3, HFE, RP11-74D7.1, TTLL6, USP17L24, USP17L25, USP17L26, RP11-34P1.1, TEX21P, MS4A5, RP11-51O6.1,
TMEM156, STAG3L4, DNAAF11, RPL23AP67, RP11-834C11.7, OR14A2, ZNF749, IQCH, RPL23AP23, WWP1, DPRXP1, SPATA31G1, USP17L7, FTOP1, AKAP4, AC005752.10, CRY2, PTTG2, AC069063.2, ZNF385D, EMSY, DNAAF10, MMEL1, RP11-231N9.1, NT5C1B,
GSDME, GOLGA8N, RP1-228P16.1, PROCA1, RP11-10L12.2, ASB9P1, FBXL8, SLC2A3P4, PCDHB17P, RP11-140L24.4, HS6ST2, ZFYVE1, PCLO, CCDC61, AC097711.1, YLPM1, DNAJC9, NGLY1, ZBTB7A, C2orf15, BAG4, PDLIM1P4, NEXMIF, HSP90AB2P, TNFRSF8,
SHC4, RPL23AP87, SPAG6, FCHSD2, TOPORS, AC011242.5, TVP23CP1, CTF1, LAMB4, IL7, CHRNA5, CTRC, ERCC4, RPP38, TOP1, CCDC140, RP11-480I12.9, QRICH2, MLLT10P1, ZNF500, SAMD12, GOLGA8K, ARMCX5, CAGE1, MS4A7,
ZNF112, RP4-756H11.5, KCNJ14, DHX35, ST7L, SIGLEC10, TMC7, RP11-12A20.10, KAT14, DPPA3, GFM2, SCIMP, STARD8, DR1, PABPC3, GAPDHP62, ABR, NHS, FDPSP7, ILF2P1, RP11-749H20.3, ANKRD50, SNX19, ASIC2, RP11-301G23.1,
AC156455.2, SLC14A1, RP11-47G11.2, ATR, RFX4, MRPS31P5, SEZ6L, CLCA4, SLIRP-OT1, AC129778.2, GAPT, PIP5K1B, HSDL2, AC015922.5, MRPS17P1, ZNF501, NWD2, ADAMTS7P4, SLC6A16, MAP3K3, RTL5, ALX3, ATL3, RTBDN, RP5-928E24.4,
PINLYP, RP11-340I6.6, DCX, TBCK, TMEM170B, AK6P2, AC092835.2, SEC13P1, MTATP6P26, AC064850.4, KRT19P2, MAP3K7CL, PRKAA2, VIRMA, MTCP1, CTD-2006C1.10, NBPF15, RP11-212P7.1, COPZ2, RP11-335G20.7, RP11-267J23.1, BTBD19, WASH3P, CDHR4, GABRQ
